methyltransferase complex
Mus musculus, Gene Ontology annotations

A protein complex that possesses methyltransferase activity.

Identifier: GO:0034708
Parent terms: is a transferase complex; part of intracellular anatomical structure
Child terms with annotated genes: methylosome (14); histone methyltransferase complex (77); eRF1 methyltransferase complex (1); RNA N6-methyladenosine methyltransferase complex (11); tRNA methyltransferase complex (14); mRNA cap methyltransferase RNMT:RAMAC complex (3)
Aspect: cellular component
Evidence codes: IEA electronic annotation; ISO sequence orthology; ISS sequence or structural similarity

Genes annotated directly (1):
- Riok1 (RIO kinase 1): part of, ISS; IEA; ISO

Genes annotated directly: part of, ISO (4):
- Gnmt (glycine N-methyltransferase)
- Trmt11 (tRNA methyltransferase 11)
- Ramac (RNA guanine-7 methyltransferase activating subunit)
- Ramacl (RNA guanine-7 methyltransferase activating subunit like)

Genes annotated directly: part of, IEA; ISO (5):
Mettl15, Rbfa, Rnmt, Thumpd2, Trmt112

Further genes annotated to more specific terms (109):
Max, Rnf2, Taf4, Snrpf, Bod1, Snrpe, Pelp1, Cbx5, Prdm8, Trim37, Mettl5, 9630013A20Rik, Hcfc1, Nsd1, Bod1l, Taf9, Setd1a, Tex10, Kdm6b, Wdr5, Rbbp4, Clns1a, Phf1, Alkbh8, Dydc2,
Rcor1, Kat8, Prmt5, Kdm6a, Snrpd3, Zc3h13, Jarid2, Snrpb, Wdr4, Wdr77, Ash2l, Phf19, Trmt10c, Paxip1, Mettl6, Chd8, Cxxc1, Eed, Mettl14, Hcfc2, Trmt6, Trmt61a, Senp3, E2f6, Men1,
Cbll1, Pagr1a, Suz12, Dnmt3l, Dpy30, Wdr82, Dydc1, Hsd17b10, Aebp2, Las1l, Epop, Ruvbl1, Taf7, Mtf2, Rbm15, Phf20, Mettl4, Bud23, Kmt2c, Zfp335, Kdm1a, Hemk2, Setd1b, Snrpd2, Ino80c,
Mettl3, Mga, Kansl1, Mcrs1, Mettl1, Snrpd1, Rbm15b, Sirt1, Wtap, Rbbp5, Snrpg, Prpf31, Hdac9, Ezh2, Chaer1, Ezh1, Kmt2d, Bacc1, Kmt2a, Ruvbl2, Ncoa6, Prdm4, Virma, Erh, Hdac2,
Coprs, Uty, Taf6, Sars1, Taf1, Prmt1, Rbbp7, Kmt2b, Thumpd3
